COPZ1
Homo sapiens, Harmonizome dataset Pathway Commons Protein-Protein Interactions

coatomer protein complex, subunit zeta 1. This gene encodes a subunit of the cytoplasmic coatamer protein complex, which is involved in autophagy and intracellular protein trafficking. The coatomer protein complex is comprised of seven subunits and functions as the coat protein of coat protein complex (COP)I-vesicles. Alternative splicing results in multiple transcript variants. [provided by RefSeq, Nov 2012] (NCBI Entrez Gene Database, 22818)

Link: http://www.ncbi.nlm.nih.gov/gene/22818
Set type: interacting protein
Association: protein-protein associations from low-throughput or high-throughput protein-protein interaction data
Measurement: association by data aggregation

Genes (952):
ABI1, ABO, ABR, ACACA, ACAP2, ACOT11, ACSF2, ACSL4, ACSS2, ACTA2, ACTB, ACTG1, ACTN1, ACTN4, ACTR1A, ADAM10, ADD1, ADRM1, AGK, AGR2, AHNAK, AIDA, AIMP1, AKR7A2, AKT1S1,
ALYREF, ANAPC7, ANKFY1, ANKRD11, ANP32B, ANPEP, ANXA1, ANXA11, ANXA2, ANXA3, ANXA4, ANXA5, ANXA6, ANXA7, ANXA9, AP1B1, AP1G1, AP1M2, AP1S1, AP2A1, AP2A2, AP2B1, AP2M1, AP3B1, AP3D1,
AP3M1, AP3S1, APEX1, APOL2, APP, APPL2, ARAF, ARAP1, ARAP3, ARCN1, ARF1, ARF4, ARF5, ARF6, ARFGEF1, ARFGEF2, ARFRP1, ARHGAP1, ARHGAP17, ARHGAP18, ARHGAP35, ARHGAP8, ARHGDIB, ARHGEF1, ARHGEF10L,
ARHGEF2, ARHGEF26, ARHGEF7, ARL1, ARL15, ARL2, ARL5A, ARL6IP1, ARL8A, ARL8B, ARPC3, ARRB1, ASAH1, ASPSCR1, ATG3, ATG5, ATG7, ATL2, ATM, ATP6V0C, ATP6V0D1, ATP6V1A, ATP6V1B2, ATP6V1C1, ATP6V1C2,
ATP6V1D, ATP6V1E1, ATP6V1G1, ATP6V1H, ATR, AXIN1, BABAM2, BAG3, BAG6, BAIAP2, BAZ1A, BAZ1B, BCAP29, BCAP31, BCCIP, BET1, BIN1, BLOC1S1, BLOC1S2, BLOC1S4, BLOC1S5, BLOC1S6, BNIP1, BPNT1, BZW1,
BZW2, C11ORF48, C11orf58, CAB39, CACYBP, CADPS2, CALM1, CALR, CAND1, CANX, CAPG, CAPZA1, CAPZA2, CAPZB, CASK, CASP10, CASP3, CBS, CCDC22, CCDC50, CCND1, CD44, CD46, CD81, CD9,
CDC23, CDC42, CDC42BPB, CDC42BPG, CDC42SE2, CDC5L, CDIPT, CDK1, CDK11A, CDK4, CDK5, CENPV, CES2, CFL1, CHD3, CHD4, CHEK1, CHMP1A, CHMP1B, CHMP2A, CHMP4B, CHMP5, CHMP6, CHP1, CIB1,
CISD2, CKAP5, CLASP2, CLCN7, CLDN3, CLINT1, CLN5, CLPB, CLTA, CLTC, CLTCL1, CNN2, CNPY3, COASY, COG1, COG3, COG4, COG5, COG6, COMMD3, COMMD5, COPA, COPB1, COPB2, COPE,
COPG1, COPG2, COPS2, COPS3, COPS4, COPS5, COPS6, COPS7A, COPS7B, COPS8, CPLX1, CPNE1, CPNE3, CSE1L, CSK, CSNK1A1, CSNK1D, CSNK2A2, CST4, CTNNB1, CTNND1, CTSA, CUL2, CUL3, CUL4A,
CUX1, CYFIP1, DCTN2, DCTN3, DGKK, DGKQ, DHX15, DHX16, DHX33, DHX38, DHX40, DHX8, DIAPH1, DIDO1, DNAAF5, DNHD1, DNM1L, DNM2, DNMBP, DOCK1, DOCK5, DOCK6, DOP1B, DRG1, DST,
DSTN, DTNBP1, DTYMK, DUSP3, DYNC1H1, DYNC1I2, DYNC1LI1, DYNC1LI2, DYNLL1, DYNLRB1, ECPAS, ECSIT, EFHD2, EGFR, EHD1, EHD4, EIF1B, EIF2B1, EIF2B2, EIF2B3, EIF2B4, EIF2B5, EIF2D, ELMO1, ELMO3,
EML4, ENO1, EPB41, EPB41L2, EPB41L5, EPHA2, EPHB2, EPS8, EPS8L2, EPS8L3, ERBB3, ERBB4, ERBIN, ERGIC1, ERGIC2, ERGIC3, ERLIN1, ERLIN2, ESYT1, EXOC1, EXOC2, EXOC3, EXOC4, EXOC5, EXOC6,
EXOC7, EXOC8, EXPH5, EZR, FANCD2, FANCI, FASN, FCSK, FEN1, FERMT1, FGD3, FGD4, FIG4, FLII, FLNA, FLNB, FLNC, FLOT1, FNBP1L, FNTA, FNTB, FRMPD3, FUBP1, FUOM, G3BP1,
G6PD, GAA, GADD45GIP1, GALC, GAPDH, GAPVD1, GBA1, GBE1, GBF1, GDI1, GDI2, GET3, GET4, GIGYF2, GLMN, GLYR1, GM2A, GNA11, GNAI1, GNAI2, GNAI3, GNAQ, GNAS, GNB1, GNE,
GOLGA7, GOLIM4, GOLPH3, GOLPH3L, GOLT1B, GOPC, GOSR1, GOSR2, GPA33, GPN1, GPRC5A, GRB2, GRIPAP1, GRTP1, GSK3B, GTPBP1, HAUS1, HAUS3, HAX1, HCFC1, HGS, HIP1, HIP1R, HLA-A, HLA-B,
HLA-C, HMGB1, HNF4A, HOOK1, HOOK2, HSPA1B, HTT, HUWE1, IFIT5, IFRD1, ILF3, ILK, ILKAP, IPCEF1, IPO4, IPO5, IPO7, IQGAP1, IQGAP2, IQGAP3, IRF9, IST1, ITGA2, ITGA3, ITGA6,
ITGB1, ITGB4, ITPK1, JAK1, KHDRBS1, KIF11, KIF1A, KIF20B, KIF2A, KIF4A, KIF5A, KIF5B, KIFC1, KLC1, KLC2, KLC4, KNTC1, KPNB1, LAMP1, LAMP2, LAMTOR3, LANCL1, LAP3, LASP1, LDHA,
LDHB, LEMD3, LGALS4, LGMN, LGR5, LIMS1, LIN7C, LMO7, LRBA, LRCH4, LRP10, LRRC57, LRRFIP1, LSG1, LTN1, LYN, MAD2L1, MAGED2, MAP1S, MAP2K2, MAP2K3, MAP2K4, MAP4, MAP7, MAPK1,
MAPK13, MAPK14, MAPK3, MAPK7, MAPK8, MAPK8IP3, MAPKAPK2, MAPKAPK3, MAPRE1, MARCKS, MARCKSL1, MARK2, MCM2, MINPP1, MOB1B, MON2, MOSPD2, MROH1, MSN, MTOR, MVB12A, MVP, MX1, MYH11, MYH14,
MYH9, MYL12A, MYL12B, MYL6, MYL6B, MYO1B, MYO1C, MYO1D, MYO1E, MYO1F, MYO6, MYO7B, MYOF, NAA15, NAAA, NACA, NADSYN1, NAGLU, NAP1L1, NAP1L4, NAPA, NAPG, NCAPG, NCKAP1, NCSTN,
NEDD1, NEDD4, NEK6, NEK9, NEU1, NF1, NF2, NIBAN2, NKIRAS2, NPM1, NRAS, NRBP1, NSF, NSMCE3, NTPCR, NUDC, NUDCD1, NUP50, OLA1, OSBP, OSBPL10, OSBPL11, OSBPL3, OSBPL8, OXSR1,
PACSIN2, PAICS, PCBP1, PCNA, PCTP, PCYOX1, PDCD10, PDCD4, PDCD6, PDCD6IP, PDIA3, PDS5A, PDS5B, PDXK, PDZD8, PFKFB2, PFKL, PFKM, PFKP, PGAM5, PHACTR4, PHB1, PHB2, PHGDH, PHLDA2,
PHLDA3, PICK1, PIK3C2B, PIK3R1, PIK3R4, PIN1, PIP, PIP4K2C, PITPNA, PITPNB, PITPNM1, PKM, PKN2, PLA2G4A, PLA2G4B, PLAA, PLCB3, PLCD3, PLEC, PLEK2, PLEKHA1, PLEKHA2, PLEKHA5, PLEKHA7, PLEKHF2,
PLEKHG3, PLEKHH1, PLIN3, PLS1, PLXNB2, PMF1, PPIA, PPIB, PPL, PPM1A, PPM1B, PPP1CA, PPP1CB, PPP1R7, PPP1R9B, PPP2CA, PPP2R1A, PPP2R1B, PPP2R2A, PPP4R3A, PPP5C, PPT1, PRAF2, PRDX1, PRKAA1,
PRKAB1, PRKAG1, PRKAR2A, PRKCA, PRKCD, PRKDC, PRPS2, PRRC1, PSAP, PSEN1, PTER, PTGFRN, PTK2, PTK2B, PTP4A1, PTPN1, PTPN6, PTPN9, PYGB, RAB10, RAB11A, RAB11B, RAB13, RAB14, RAB15,
RAB17, RAB18, RAB19, RAB1A, RAB1B, RAB20, RAB21, RAB23, RAB25, RAB2A, RAB33B, RAB35, RAB3GAP1, RAB3GAP2, RAB43, RAB5A, RAB5B, RAB5C, RAB6A, RAB7A, RAB8A, RAB9A, RABAC1, RABEP1, RABL2A,
RABL3, RABL6, RAC1, RAC2, RACGAP1, RACK1, RALA, RALB, RAN, RANBP1, RANBP17, RANGAP1, RAP1A, RAP1GDS1, RAP2B, RAPGEF4, RASL11A, RB1, RBX1, RCC2, RDX, REPS1, RHEB, RHOA, RHOC,
RHOF, RHOG, RHOT1, RHOT2, RIC8A, RIF1, RIGI, RIMS1, RIN1, RINT1, RMND1, ROCK1, RPRD1B, RPS6KA1, RPS6KA3, RPS6KA4, RPS6KA5, RRAS, RRAS2, RSF1, RSU1, RTN3, RUFY1, S100A9, SACM1L,
SAMHD1, SAR1A, SAR1B, SARNP, SART3, SCAMP1, SCAMP2, SCAMP3, SCAMP4, SCARB2, SCFD1, SCFD2, SCP2, SCYL1, SDF4, SEC22B, SEC23A, SEC31A, SEC61A1, SEC61B, SEC61G, SEL1L, SELENBP1, SEPTIN10, SEPTIN11,
SEPTIN14, SEPTIN2, SEPTIN7, SEPTIN8, SEPTIN9, SERBP1, SERPINB1, SERPINB6, SERPINH1, SET, SETD3, SFT2D2, SFT2D3, SGK3, SGTA, SH2D3A, SH3BP1, SH3GL2, SH3GLB1, SH3GLB2, SHB, SHD, SIGMAR1, SIPA1L3, SKP1,
SLC25A33, SLC30A9, SLC34A2, SLK, SMAD2, SMAD4, SMC1A, SMC2, SMC3, SMC4, SMG1, SNAP23, SNAP29, SNAPIN, SNF8, SNPH, SNTB2, SNX1, SNX12, SNX13, SNX14, SNX15, SNX17, SNX2, SNX27,
SNX3, SNX4, SNX5, SNX6, SNX7, SNX8, SNX9, SORBS1, SPC25, SPECC1L, SPTAN1, SPTBN1, SRP14, SRP54, SRP68, SRP72, SSRP1, ST13P4, STAG1, STAM, STAMBPL1, STARD10, STARD5, STARD7, STAT1,
STAT3, STAT5A, STAT5B, STAT6, STAU1, STEAP3, STIP1, STK38, STK39, STOML2, STRN3, STX12, STX16, STX17, STX18, STX3, STX4, STX5, STX7, STXBP2, STXBP3, SUPT16H, SWAP70, SYK, SYNE2,
SYNJ2BP, TAGLN2, TALDO1, TAOK1, TAOK3, TAP1, TAP2, TBC1D1, TBC1D10B, TBC1D15, TBC1D17, TBC1D4, TBC1D9B, TEC, TELO2, TFRC, TGFBRAP1, TJP1, TJP2, TKFC, TLE3, TLN1, TLN2, TM9SF1, TMED1,
TMED10, TMED9, TMPO, TNFAIP8, TNK1, TNPO1, TOM1, TP53BP2, TP53I3, TPD52, TPM3, TPT1, TPX2, TRAPPC3, TRAPPC4, TRAPPC5, TRIM24, TRIM28, TRRAP, TSC1, TSG101, TTC19, TTC39B, TTI1, TUBGCP2,
TXLNA, TXLNG, UBA1, UBC, UBE2O, UBQLN1, UBQLN2, UBXN1, UCHL3, UGT1A1, UHRF1, ULK3, UNC45A, UNC93B1, URGCP, USE1, USH1C, USO1, USP8, USP9X, VAC14, VAMP3, VAMP7, VAMP8, VAPA,
VAPB, VASP, VAV2, VIPAS39, VPS11, VPS16, VPS18, VPS25, VPS26A, VPS28, VPS29, VPS33A, VPS33B, VPS35, VPS36, VPS37B, VPS39, VPS45, VPS4A, VPS4B, VPS51, VPS52, VRK1, VSNL1, VTA1,
VTI1A, VWA8, WASF2, WASH2P, WASHC2A, WASHC2C, WASHC3, WASHC4, WASHC5, WASL, WDFY1, WDFY3, WDR11, WLS, WNK1, XPO1, XPO4, XPO5, XPO7, XPOT, YIF1A, YKT6, ZFPL1, ZFYVE1, ZW10,
ZWILCH, ZWINT
